organelle fusion
Saccharomyces cerevisiae S288C, Gene Ontology annotations

The creation of a single organelle from two or more organelles.

Identifier: GO:0048284
Parent terms: is a organelle organization
Child terms with annotated genes: karyogamy (17); mitochondrial fusion (8); organelle membrane fusion (47); vacuole fusion (35)
Aspect: biological process
Evidence codes: IBA biological aspect of ancestor

Genes annotated directly (2):
- PEP3 (tethering complex subunit PEP3): involved in, IBA
- PEP5 (tethering complex subunit PEP5): involved in, IBA

Further genes annotated to more specific terms (93):
- SED5 (t-SNARE syntaxin)
- PEP12 (SNAP receptor PEP12)
- VPS16 (tethering complex subunit VPS16)
- SEC22 (SNAP receptor SEC22)
- FUS2 (Fus2p)
- NYV1 (Nyv1p)
- SSO1 (syntaxin)
- VPS45 (Vps45p)
- KAR4 (Kar4p)
- GOS1 (Gos1p)
- STT4 (1-phosphatidylinositol 4-kinase STT4)
- FZO1 (mitofusin)
- VTI1 (v-SNARE protein VTI1)
- MGM1 (dynamin-related GTPase MGM1)
- SEC20 (Sec20p)
- SEC17 (alpha-soluble NSF attachment protein SEC17)
- SYN8 (syntaxin)
- JEM1 (Jem1p)
- MDM30 (SCF ubiquitin ligase complex subunit MDM30)
- SEC9 (Sec9p)
- PFA3 (palmitoyltransferase PFA3)
- PRM2 (pheromone-regulated protein PRM2)
- KAR5 (Kar5p)
- YHR138C (uncharacterized protein)
- TRX1 (thioredoxin TRX1)
- VPS3 (CORVET complex subunit VPS3)
- CLN3 (cyclin CLN3)
- SEC4 (Rab family GTPase SEC4)
- BPT1 (ATP-binding cassette bilirubin transporter BPT1)
- OPT2 (Opt2p)
- SLY1 (syntaxin-binding protein)
- VAM6 (Vam6p)
- YPT1 (Rab family GTPase YPT1)
- SAC1 (phosphatidylinositol-3-phosphatase SAC1)
- SWF1 (palmitoyltransferase SWF1)
- YIP1 (transporter YIP1)
- USO1 (Uso1p)
- NPL3 (mRNA-binding protein NPL3)
- TLG1 (Tlg1p)
- SKP1 (SCF ubiquitin ligase subunit SKP1)
- BOS1 (Bos1p)
- PBI2 (Pbi2p)
- VTC3 (vacuolar transporter chaperone)
- PEP7 (phosphatidylinositol-3-phosphate binding protein)
- PAH1 (phosphatidate phosphatase PAH1)
- HRT1 (SCF ubiquitin ligase complex subunit HRT1)
- UFE1 (Ufe1p)
- MPS2 (Mps2p)
- KAR3 (Kar3p)
- CDC53 (cullin CDC53)
- TLG2 (t-SNARE syntaxin TLG2)
- NCE102 (Nce102p)
- CMD1 (calmodulin)
- CMR2 (Cmr2p)
- PRM3 (pheromone-regulated protein PRM3)
- BRL1 (Brl1p)
- VPS8 (CORVET complex membrane-binding subunit VPS8)
- SFT1 (Sft1p)
- TRX2 (thioredoxin TRX2)
- IVY1 (Ivy1p)
- CDC34 (SCF E2 ubiquitin-protein ligase catalytic subunit CDC34)
- VAM10 (Vam10p)
- SPC110 (Spc110p)
- KAR2 (Hsp70 family ATPase KAR2)
- VTC1 (Vtc1p)
- VPS41 (Vps41p)
- SEY1 (dynamin-like GTPase SEY1)
- OSH3 (oxysterol-binding protein related protein OSH3)
- YKT6 (palmitoyltransferase YKT6)
- CDC48 (AAA family ATPase CDC48)
- SNC2 (SNAP receptor SNC2)
- USE1 (SNAP receptor USE1)
- MPS3 (Mps3p)
- KAR1 (Kar1p)
- BIK1 (Bik1p)
- BET1 (Bet1p)
- GPA1 (guanine nucleotide-binding protein subunit alpha)
- VAC8 (protein anchor VAC8)
- SPO20 (Spo20p)
- YCF1 (ATP-binding cassette glutathione S-conjugate transporter YCF1)
- BRR6 (Brr6p)
- SNC1 (SNAP receptor SNC1)
- UGO1 (mitofusin complex protein UGO1)
- SEC18 (AAA family ATPase SEC18)
- VAM7 (Vam7p)
- BOI2 (Boi2p)
- PHO80 (Pho80p)
- VPS33 (tethering complex ATP-binding subunit VPS33)
- BOI1 (Boi1p)
- CIK1 (Cik1p)
- VAM3 (SNAP receptor VAM3)
- SSO2 (syntaxin)
- VTC2 (vacuolar transporter chaperone)
